# Sertoli cell tumor

Organism: Rattus norvegicus
Source: Rat Genome Database disease ontology annotations
Evidence codes: ISO sequence orthology

A sex cord-gonadal stromal tumor characterized by excessive proliferation of Sertoli cells.

Genes annotated directly (2):
- Inha (inhibin subunit alpha): ISO PMID:10602485
- Prkar1a (protein kinase cAMP-dependent type I regulatory subunit alpha): ISO from ClinVar PMID:11115848

Identifier: DOID:3577
Synonyms: tubular androblastoma
Parent terms: is a sex cord-gonadal stromal tumor
